Organism: Homo sapiens
Source: Enrichr library Rummagene kinases
Set type: gene sets mined from supplementary tables of open-access papers
Resource: https://rummagene.com/

Genes (33):
JAK2, KEAP1, GNA11, FLT4, HRAS, KRAS, GNAS, GATA1, MAP3K1, MCL1, MAP2K1, IGF1R, JAK3, IDH2, LRP1B, MAP2K2, GNAQ, MED12, KDR, KIT, KDM6A, MAP2K4, KDM5C, JAK1, GSK3B,
GATA3, MEN1, MDM2, IL7R, IDH1, FOXL2, GATA2, MET

Gene list: PMC5078889-12916 2016 705 MOESM1 ESM.docx-1-FLT3 FLT3
Study: PMC5078889
